Organism: Rattus norvegicus
Source: Gene Ontology annotations
Aspect: biological process
Evidence codes: IEA electronic annotation; IEP expression pattern; ISO sequence orthology; ISS sequence or structural similarity

Genes annotated directly (19):
- Arg2 (arginase 2): involved in, IEP PMID:10050048
- Cps1 (carbamoyl-phosphate synthase 1): involved in, IEP PMID:9544996
- Casp1 (caspase 1): involved in, IEP PMID:12396474
- Aldh1a1 (aldehyde dehydrogenase 1 family, member A1): involved in, IEP PMID:15964596
- Reg1a (regenerating family member 1 alpha): involved in, IEP PMID:7720628
- Otc (ornithine transcarbamylase): involved in, IEP PMID:9544996
- Egfr (epidermal growth factor receptor): involved in, IEP PMID:7926492
- Asl (argininosuccinate lyase): involved in, IEP PMID:9544996
- Aldh1a2 (aldehyde dehydrogenase 1 family, member A2): involved in, IEP PMID:15964596
- Ass1 (argininosuccinate synthase 1): involved in, IEP PMID:9544996
- Hmgcs2 (3-hydroxy-3-methylglutaryl-CoA synthase 2): involved in, IEP PMID:8620869
- Wnt5a (Wnt family member 5A): acts upstream of or within, ISO
- Rxra (retinoid X receptor alpha): involved in, IEP PMID:15964596
- Reg3b (regenerating family member 3 beta): involved in, IEP PMID:7720628
- Ctnnb1 (catenin beta 1): involved in, IEP PMID:17356920
- Foxf1 (forkhead box F1): involved in, IEA; ISO
- Reln (reelin): involved in, IEP PMID:19946030
- Smo (smoothened, frizzled class receptor): involved in, ISS; ISO
- Dab1 (DAB adaptor protein 1): involved in, IEP PMID:19946030

Further genes annotated to more specific terms (1):
Ednrb

GO term: midgut development
The process whose specific outcome is the progression of the midgut over time, from its formation to the mature structure. The midgut is the middle part of the alimentary canal from the stomach, or entrance of the bile duct, to, or including, the large intestine.
Identifier: GO:0007494
Parent terms: is a digestive tract development
Child terms with annotated genes: posterior midgut development (1)
